# ROS1 (ROS proto-oncogene 1, receptor tyrosine kinase)

Organism: Homo sapiens
Source: PTMsigDB
Category: kinase substrate sites from in vitro kinase-to-phosphosite screens

Substrates and sites (70):
- RPS26 (ribosomal protein S26): Y62
- RPL4 (ribosomal protein L4): Y264
- PRRC2C (proline rich coiled-coil 2C): Y164
- RO60 (Ro60, Y RNA binding protein): Y23
- TFRC (transferrin receptor): Y20
- LDHB (lactate dehydrogenase B): Y240
- CAP1 (cyclase associated actin cytoskeleton regulatory protein 1): Y43
- WARS1 (tryptophanyl-tRNA synthetase 1): Y316
- AIP (AHR interacting HSP90 co-chaperone): Y203
- CASP8 (caspase 8): Y439
- ARFGAP3 (ARF GTPase activating protein 3): Y388
- HNRNPM (heterogeneous nuclear ribonucleoprotein M): Y64
- ARHGEF10 (Rho guanine nucleotide exchange factor 10): Y1244
- HSPB1 (heat shock protein family B (small) member 1): Y133
- RIPK1 (receptor interacting serine/threonine kinase 1): Y341
- ACTR3 (actin related protein 3): Y16
- EIF3L (eukaryotic translation initiation factor 3 subunit L): Y36
- RHOA (ras homolog family member A): Y34
- ROBO1 (roundabout guidance receptor 1): Y1014
- EML4 (EMAP like 4): Y226
- PDLIM1 (PDZ and LIM domain 1): Y321
- SF3B2 (splicing factor 3b subunit 2): Y371
- EMD (emerin): Y161; Y167
- DSP (desmoplakin): Y56
- MFAP1 (microfibril associated protein 1): Y276
- OSBP (oxysterol binding protein): Y767
- SAP30BP (SAP30 binding protein): Y149
- GARS1 (glycyl-tRNA synthetase 1): Y453
- DSG2 (desmoglein 2): Y979
- EIF5A (eukaryotic translation initiation factor 5A): Y69
- PSMC1 (proteasome 26S subunit, ATPase 1): Y439
- CAMSAP2 (calmodulin regulated spectrin associated protein family member 2): Y634
- DIDO1 (death inducer-obliterator 1): Y1700
- H2BC13 (H2B clustered histone 13): Y38
- TXNRD1 (thioredoxin reductase 1): Y277
- UPF3B (UPF3B regulator of nonsense mediated mRNA decay): Y429
- TKT (transketolase): Y4
- TBL1XR1 (TBL1X/Y related 1): Y446
- YTHDF2 (YTH N6-methyladenosine RNA binding protein F2): Y37
- PALLD (palladin, cytoskeletal associated protein): Y731
- SMC3 (structural maintenance of chromosomes 3): Y228
- NAXE (NAD(P)HX epimerase): Y152
- SRRM2 (serine/arginine repetitive matrix 2): Y1049
- DSTN (destrin, actin depolymerizing factor): Y82; Y85
- P0DN76: Y4
- MCM5 (minichromosome maintenance complex component 5): Y248
- BAIAP2L1 (BAR/IMD domain containing adaptor protein 2 like 1): Y380
- EIF3C (eukaryotic translation initiation factor 3 subunit C): Y884; Y148
- BAG3 (BAG cochaperone 3): Y86; Y93
- DIAPH1 (diaphanous related formin 1): Y365
- UFD1 (ubiquitin recognition factor in ER associated degradation 1): Y261
- CHMP5 (charged multivesicular body protein 5): Y94
- CCT4 (chaperonin containing TCP1 subunit 4): Y449
- CDC123 (cell division cycle 123): Y301
- CTPS1 (CTP synthase 1): Y94; Y96
- SCAMP3 (secretory carrier membrane protein 3): Y35
- TTC1 (tetratricopeptide repeat domain 1): Y280
- TIMM44 (translocase of inner mitochondrial membrane 44): Y435
- INPPL1 (inositol polyphosphate phosphatase like 1): Y1135
- CDC5L (cell division cycle 5 like): Y459
- HNRNPU (heterogeneous nuclear ribonucleoprotein U): Y506
- CFAP97 (cilia and flagella associated protein 97): Y292
- BCLAF1 (BCL2 associated transcription factor 1): Y784
- RPLP2 (ribosomal protein lateral stalk subunit P2): Y3; Y7
- RNPS1 (RNA binding protein with serine rich domain 1): Y168
- FXR1 (FMR1 autosomal homolog 1): Y477
- GSTP1 (glutathione S-transferase pi 1): Y64
- SPTBN1 (spectrin beta, non-erythrocytic 1): Y2039
- RPAP3 (RNA polymerase II associated protein 3): Y90
- POLR2B (RNA polymerase II subunit B): Y845
